Organism: Homo sapiens
Source: Enrichr library Rummagene transcription factors
Set type: gene sets mined from supplementary tables of open-access papers
Resource: https://rummagene.com/

Genes (32):
- ABHD16B (abhydrolase domain containing 16B)
- ATP5PF (ATP synthase peripheral stalk subunit F6)
- BTG3 (BTG anti-proliferation factor 3)
- CHODL (chondrolectin)
- CXADR (CXADR cell adhesion molecule)
- DNAJC5 (DnaJ heat shock protein family (Hsp40) member C5)
- GABPA (GA binding protein transcription factor subunit alpha)
- HSPA13 (heat shock protein family A (Hsp70) member 13)
- JAM2 (junctional adhesion molecule 2)
- LIME1 (Lck interacting transmembrane adaptor 1)
- LIPI (lipase I)
- MRPL39 (mitochondrial ribosomal protein L39)
- MYT1 (myelin transcription factor 1)
- NCAM2 (neural cell adhesion molecule 2)
- NRIP1 (nuclear receptor interacting protein 1)
- OPRL1 (opioid related nociceptin receptor 1)
- PCMTD2 (protein-L-isoaspartate (D-aspartate) O-methyltransferase domain containing 2)
- PRPF6 (pre-mRNA processing factor 6)
- RBM11 (RNA binding motif protein 11)
- RGS19 (regulator of G protein signaling 19)
- SAMD10 (sterile alpha motif domain containing 10)
- SAMSN1 (SAM domain, SH3 domain and nuclear localization signals 1)
- SOX18 (SRY-box transcription factor 18)
- TCEA2 (transcription elongation factor A2)
- TMPRSS15 (transmembrane serine protease 15)
- TPD52L2 (TPD52 like 2)
- TPTE (transmembrane phosphatase with tensin homology)
- TPTE2 (transmembrane phosphoinositide 3-phosphatase and tensin homolog 2)
- UCKL1 (uridine-cytidine kinase 1 like 1)
- USP25 (ubiquitin specific peptidase 25)
- ZBTB46 (zinc finger and BTB domain containing 46)
- ZNF512B (zinc finger protein 512B)

Gene set: PMC3348545-NIHMS263168-supplement-3.pdf-15-ZGPAT ZGPAT
Study: PMC3348545
